Compound: PD139330
Species: Homo sapiens
Database: Probes & Drugs

Targets (4):
- CTSS (cathepsin S): covalent
- CTSD (cathepsin D): covalent
- CTSF (cathepsin F): covalent
- CTSB (cathepsin B): covalent; biochemical pActivity 4.07
